# negative regulation of extracellular matrix constituent secretion

Organism: Homo sapiens
Source: Gene Ontology annotations
Aspect: biological process
Evidence codes: IEA electronic annotation; IMP mutant phenotype; ISS sequence or structural similarity

Any process that decreases the rate, frequency, or extent the controlled release of molecules that form the extracellular matrix, including carbohydrates and glycoproteins by a cell or a group of cells.

Genes annotated directly (4):
- ADTRP (androgen dependent TFPI regulating protein): involved in, IMP (occurs in endothelial cell of vascular tree; occurs in umbilical cord; has input COL7A1; occurs in endothelial cell of umbilical vein; has input COL7A1) PMID:28341552
- NOTCH1 (notch receptor 1): involved in, ISS (occurs in aortic valve; happens during aortic valve morphogenesis); IEA
- TNFRSF1A (TNF receptor superfamily member 1A): involved in, ISS (occurs in aortic valve; part of aortic valve development); IEA
- TNFRSF1B (TNF receptor superfamily member 1B): involved in, ISS (occurs in aortic valve; part of aortic valve development); IEA

Identifier: GO:0003332
Parent terms: is a regulation of extracellular matrix constituent secretion; is a negative regulation of extracellular matrix organization; is a negative regulation of secretion by cell
Regulates: negatively regulates extracellular matrix constituent secretion
